MP_ENLARGED_ADENOHYPOPHYSIS
Mus musculus, MSigDB 2026.2.Mm, Mammalian Phenotype Ontology

increased size of the anterior part of the pituitary that secretes a variety of hormones

Exact source: MP:0008366

Members (5):
Drd2, Fshr, Lats1, Tcf7l2, Tpst2
